# regulation of CD4-positive alpha-beta T cell activation

Organism: Homo sapiens
Source: miEAA, miRPathDB GO Biological process mature

microRNAs (5):
- hsa-miR-595
- hsa-miR-34b-5p
- hsa-miR-200a-3p
- hsa-miR-9-5p
- hsa-miR-21-5p
